# striated muscle myosin thick filament assembly (GO:0071688)

Organism: Danio rerio
Source: FishEnrichr library GO Biological Process 2018
Set type: genes annotated to a Gene Ontology biological process

Genes (25):
smyd1a, mef2ca, mybpc2b, smyd1b, myom2b, myom2a, mybphb, alpk3a, smyhc1, mybpha, mybpc1, mef2d, obsl1a, hmcn2, hsp90aa1, mylkb, myom1a, myom1b, igfn1, ttn.2, mylka, obsl1b, mybpc3, myom3, mybpc2a
